Organism: Drosophila melanogaster
Source: Alliance of Genome Resources curated wild-type expression
Further genes annotated only to more specific terms: 824

Genes expressed here (315):
- 14-3-3zeta: (wandering third instar larval stage, in situ reporter)
- ab: (larval stage, immunohistochemistry) PMID:7498790; (larval stage, transcript expression) PMID:7498790
- Abl (Abl tyrosine kinase): (embryonic stage, immunohistochemistry) PMID:11756472
- Ac76E: (third instar larval stage, RNA in situ) PMID:19651894
- Ada3: (third instar larval stage, RNA in situ) PMID:17967867
- Adh: (third instar larval stage, RNA in situ) PMID:1756967
- alphaTub84B: (third instar larval stage, western) PMID:2492961
- alphaTub85E: (larval stage, western) PMID:2492961
- amd: (larval stage, RNA in situ) PMID:7729591
- Amph: (third instar larval stage, western) PMID:11733051
- Antp: (third instar larval stage, immunohistochemistry) PMID:1361474
- aop (anterior open): (third instar larval stage, northern) PMID:1505027
- aos (argos): (wandering third instar larval stage, in situ reporter)
- AP-2alpha: (wandering third instar larval stage, in situ reporter); (larval stage, RNA in situ) PMID:9118220
- Apc2: (larval stage, immunohistochemistry) PMID:10491393; (larval stage, RNA in situ) PMID:10526234; 1 more
- apt: (wandering third instar larval stage, in situ reporter)
- ara: (larval stage, RNA in situ) PMID:8620542
- Argk1: (prepupal stage, protein expression) PMID:28305675
- arm: (second instar larval stage, in situ reporter) PMID:18245337; (larval stage, protein expression) PMID:2225066; 4 more
- ase: (third instar larval stage, RNA in situ) PMID:2510998; (third instar larval stage, RNA in situ) PMID:8491195
- ash1: (third instar larval stage, northern) PMID:7982557
- ash2: (late third instar larval stage, immunohistochemistry) PMID:8889525
- Atx2: (third instar larval stage, western) PMID:27833845
- B4: (third instar larval stage, RNA in situ) PMID:9428413
- babo: (third instar larval stage, RNA in situ) PMID:8289834
- Baldspot: (wandering third instar larval stage, RNA in situ) PMID:17666430
- ben: (third instar larval stage, RNA in situ) PMID:8394720
- bet: (wandering third instar larval stage, in situ reporter)
- Bka: (wandering third instar larval stage, in situ reporter)
- blot: (wandering third instar larval stage, in situ reporter)
- boss: (larval stage, northern) PMID:2276620
- Brd: (third instar larval stage, northern) PMID:9374401
- bsk: (third instar larval stage, RNA in situ) PMID:8946916; (third instar larval stage, northern) PMID:8946915
- Btk: (pupal stage, RNA in situ) PMID:2129225; (third instar larval stage, RNA in situ) PMID:2129225; 1 more
- bun: (wandering third instar larval stage, in situ reporter)
- Bx: (larval stage, in situ reporter) PMID:11163263
- C1GalTA (Core 1 Galactosyltransferase A): (third instar larval stage, RNA in situ) PMID:18985719
- Cam: (wandering third instar larval stage, in situ reporter) PMID:9584098
- caps (capricious): (wandering third instar larval stage, in situ reporter)
- cato: (larval stage, RNA in situ) PMID:10772796
- caup (caupolican): (larval stage, RNA in situ) PMID:8620542
- Cbl: (third instar larval stage, RNA in situ) PMID:9178769
- cbt: (third instar larval stage, RNA in situ) PMID:21494610
- CG2983: (larval stage, RNA in situ) PMID:18985719
- CG34056: (larval stage, RNA in situ) PMID:18985719
- CG44774: (larval stage, transcript expression) PMID:25544562
- CG6191: (third instar larval stage, in situ reporter) PMID:12324946
- Chi: (larval stage, immunohistochemistry) PMID:9334334
- chn (charlatan): (wandering third instar larval stage, in situ reporter)
- Cht2: (third instar larval stage, immunohistochemistry) PMID:27832982
- ci: (larval stage, in situ reporter) PMID:2384212; (larval stage, transcript expression) PMID:2384212; 1 more
- cindr: (larval stage, immunohistochemistry) PMID:20451383
- coil: (larval stage, immunohistochemistry) PMID:19158395
- corto: (wandering third instar larval stage, in situ reporter)
- Cow: (larval stage, RNA in situ) PMID:25360738
- crb: (third instar larval stage, immunohistochemistry) PMID:28306104
- crc: (wandering third instar larval stage, RNA in situ) PMID:10924469
- crp: (third instar larval stage, RNA in situ) PMID:25888431; (wandering third instar larval stage, in situ reporter)
- cuc: (wandering third instar larval stage, in situ reporter)
- Cul1: (third instar larval stage, immunohistochemistry) PMID:10952875
- CycA: (larval stage, protein expression) PMID:2564316; (wandering third instar larval stage, in situ reporter); 1 more
- CycD: (third instar larval stage, northern) PMID:8610160
- CycE: (wandering third instar larval stage, in situ reporter)
- D2hgdh (D-2-hydroxyglutaric acid dehydrogenase): (third instar larval stage, in situ reporter) PMID:12324946
- dac (dachshund): (wandering third instar larval stage, in situ reporter)
- Dcp-1: (wandering third instar larval stage, in situ reporter)
- Ddc: (larval stage, in situ reporter) PMID:9343437
- Ddx56 (DEAD-box helicase 56): (larval stage, northern) PMID:9520435
- Delta: (wandering third instar larval stage, in situ reporter)
- DENR: (larval stage, RT-PCR) PMID:25043021
- disco: (third instar larval stage, RNA in situ) PMID:1901263
- disp: (larval stage, RNA in situ) PMID:10619433
- dlg1: (larval stage, immunohistochemistry) PMID:1651169
- Dll: (third instar larval stage, in situ reporter); (wandering third instar larval stage, in situ reporter)
- dom: (third instar larval stage, immunohistochemistry) PMID:11262242
- dpa: (third instar larval stage, RNA in situ) PMID:7489728
- dpn: (larval stage, in situ reporter) PMID:1427077
- dpp: (larval stage, in situ reporter) PMID:16679315; (larval stage, in situ reporter) PMID:8086336; 2 more
- Dpy-30L1: (larval stage, in situ reporter) PMID:18588663
- drk: (third instar larval stage, transcript expression) PMID:8462098
- ds: (wandering third instar larval stage, in situ reporter)
- dsh: (larval stage, RNA in situ) PMID:8149913
- dve: (wandering third instar larval stage, in situ reporter)
- E(spl)m8-HLH: (third instar larval stage, in situ reporter) PMID:10357942
- e(y)3: (larval stage, RNA in situ) PMID:19556896
- Eb1: (wandering third instar larval stage, in situ reporter)
- EcR: (prepupal stage, protein expression) PMID:8324824; (third instar larval stage, in situ reporter) PMID:21425087
- Edem1: (third instar larval stage, RNA in situ) PMID:20652954
- eEF1alpha1: (wandering third instar larval stage, in situ reporter)
- eff: (wandering third instar larval stage, in situ reporter)
- Egfr: (P-stage, RNA in situ) PMID:1674921; (larval stage, northern) PMID:2443332; 2 more
- egh: (larval stage, RNA in situ) PMID:16979554
- Eip63F-1: (larval stage, RNA in situ) PMID:7671827
- Eip93F (Ecdysone-induced protein 93F): (prepupal stage P4(ii), northern) PMID:7556910
- emc: (wandering third instar larval stage, in situ reporter); (third instar larval stage, northern) PMID:1690605
- emp: (third instar larval stage, northern) PMID:7693949
- en: (third instar larval stage, in situ reporter) PMID:7796812; (third instar larval stage, in situ reporter)
- ena: (larval stage, immunohistochemistry) PMID:11756472
- EndoGI: (larval stage, immunohistochemistry) PMID:21055464
- Eph: (larval stage, northern) PMID:10356296
- esg: (third instar larval stage, in situ reporter) PMID:8375329; (third instar larval stage, in situ reporter) PMID:29609607; 3 more
- ex: (larval stage, immunohistochemistry) PMID:8269855; (larval stage, RNA in situ) PMID:8269855; 1 more
- faf: (third instar larval stage, in situ reporter) PMID:1295747
- Fbxl7: (larval stage, immunohistochemistry) PMID:25107277
- Fhos: (third instar larval stage, RNA in situ) PMID:24553290; (third instar larval stage, in situ reporter) PMID:24553290
- fru: (third instar larval stage, immunohistochemistry) PMID:10861565
- Fs: (wandering third instar larval stage, RNA in situ) PMID:18077144
- ft: (larval stage, RNA in situ) PMID:1959133
- fu: (larval stage, RNA in situ) PMID:8155575
- fz: (third instar larval stage, western) PMID:7923941; (third instar larval stage, RNA in situ) PMID:7923941
- Ggamma1: (third instar larval stage, RNA in situ) PMID:7958961
- Gmap: (larval stage, immunohistochemistry) PMID:16904228
- grh: (larval stage, immunohistochemistry) PMID:9343437; (larval stage, in situ reporter) PMID:9343437
- Gug: (larval stage, immunohistochemistry) PMID:11792320
- H: (wandering third instar larval stage, RNA in situ) PMID:1516831; (wandering third instar larval stage, transcript expression) PMID:1516831
- H15: (third instar larval stage, in situ reporter) PMID:7768188
- hang: (third instar larval stage, in situ reporter) PMID:12324946
- Hcf: (larval stage, immunohistochemistry) PMID:22174740
- heca: (larval stage, RNA in situ) PMID:8575315; (embryonic stage, RNA in situ) PMID:8575315; 2 more
- hh (hedgehog): (third instar larval stage, in situ reporter) PMID:1340474
- HnRNP-K: (larval stage, western) PMID:10523673; (third instar larval stage, immunohistochemistry) PMID:10523673
- how (held out wings): (larval stage, protein expression) PMID:9169854; (prepupal stage P1, immunohistochemistry) PMID:16732586; 2 more
- hpo: (third instar larval stage, RNA in situ) PMID:12941274
- Hr3 (Hormone receptor 3): (prepupal stage P2, immunohistochemistry) PMID:9165123; (late third instar larval stage, immunohistochemistry) PMID:9165123; 1 more
- Hrb27C: (wandering third instar larval stage, in situ reporter)
- hry: (third instar larval stage, in situ reporter) PMID:28305477
- Hsp110: (third instar larval stage, in situ reporter) PMID:10767537
- Hsp26: (third instar larval stage, in situ reporter) PMID:3086088
- hth (homothorax): (wandering third instar larval stage, in situ reporter)
- htt: (third instar larval stage, immunohistochemistry) PMID:19380309; (third instar larval stage, RNA in situ) PMID:19380309
- I-2: (larval stage, northern) PMID:10587451
- Ide: (third instar larval stage, in situ reporter) PMID:24430872; (third instar larval stage, RT-PCR) PMID:24430872
- Idgf1: (third instar larval stage, transcript expression) PMID:9847235
- Idgf2: (third instar larval stage, transcript expression) PMID:9847235
- Idgf3: (third instar larval stage, transcript expression) PMID:9847235
- Idgf4: (third instar larval stage, transcript expression) PMID:9847235
- Ilp2: (third instar larval stage, RNA in situ) PMID:11250149
- Itpr: (third instar larval stage, in situ reporter) PMID:9273145; (third instar larval stage, immunohistochemistry) PMID:9273145
- kek1: (larval stage, in situ reporter) PMID:8812109
- kel: (third instar larval stage, western) PMID:9118811
- ken: (wandering third instar larval stage, in situ reporter)
- kermit (kermit): (larval stage, immunohistochemistry) PMID:20574526
- kis: (third instar larval stage, immunohistochemistry) PMID:10021337
- klu: (wandering third instar larval stage, in situ reporter); (third instar larval stage, in situ reporter) PMID:9272953
- Kr-h1: (prepupal stage P1, northern) PMID:10772791
- krz (kurtz): (third instar larval stage, immunohistochemistry) PMID:21437272
- kuz: (third instar larval stage, RNA in situ) PMID:9428413
- l(2)00064: (wandering third instar larval stage, in situ reporter)
- l(2)00297 (lethal (2) 00297): (wandering third instar larval stage, in situ reporter)
- l(2)04884: (wandering third instar larval stage, in situ reporter)
- l(2)05327b: (wandering third instar larval stage, in situ reporter)
- l(2)08307a: (wandering third instar larval stage, in situ reporter)
- l(2)10425: (wandering third instar larval stage, in situ reporter)
- l(2)gl: (larval stage, western) PMID:12222562
- l(2)rG270: (wandering third instar larval stage, in situ reporter)
- l(3)05057: (wandering third instar larval stage, in situ reporter)
- l(3)05279: (wandering third instar larval stage, in situ reporter)
- l(3)06240: (wandering third instar larval stage, in situ reporter)
- l(3)08126: (wandering third instar larval stage, in situ reporter)
- l(3)10532: (wandering third instar larval stage, in situ reporter)
- l(3)mbt: (third instar larval stage, RNA in situ) PMID:8555106
- l(3)rM731: (wandering third instar larval stage, in situ reporter)
- l(3)rQ303: (wandering third instar larval stage, in situ reporter)
- Ldh: (larval stage, northern) PMID:9094207
- lin-52: (third instar larval stage, RT-PCR) PMID:22178095; (third instar larval stage, in situ reporter) PMID:22688510
- Lis-1: (third instar larval stage, RNA in situ) PMID:10993674
- lncRNA:Hsromega: (third instar larval stage, RNA in situ) PMID:8641048; (third instar larval stage, in situ reporter) PMID:8641048
- Lpin: (third instar larval stage, immunohistochemistry) PMID:21300783
- Lpt: (larval stage, immunohistochemistry) PMID:22569554
- lqfR: (embryonic stage, immunohistochemistry) PMID:22043285
- lt: (larval stage, northern) PMID:2111263; (third instar larval stage, RNA in situ) PMID:9649533
- Mab66B2: (larval stage, protein expression) PMID:1431850
- mam: (wandering third instar larval stage, in situ reporter)
- mbf1: (larval stage, immunohistochemistry) PMID:15306851
- mbl: (third instar larval stage, immunohistochemistry) PMID:15703191; (larval stage, immunohistochemistry) PMID:9334280
- Mbs: (third instar larval stage, RNA in situ) PMID:11874917
- MCPH1: (larval stage, western) PMID:17895362
- Mcr: (larval stage, RNA in situ) PMID:21063077
- mdlc: (larval stage, immunohistochemistry) PMID:24026126
- Mgstl: (larval stage, RNA in situ) PMID:10940555; (third instar larval stage, in situ reporter) PMID:12324946
- mib2: (larval stage, RNA in situ) PMID:18216171
- mir-310: (third instar larval stage, in situ reporter) PMID:20615957
- mirr: (larval stage, RNA in situ) PMID:9136934
- mod(mdg4): (wandering third instar larval stage, in situ reporter)
- ms(3)73D: (wandering third instar larval stage, in situ reporter)
- ms(3)98B: (wandering third instar larval stage, in situ reporter)
- Msr-110: (larval stage, northern) PMID:8562421
- mst: (larval stage, northern) PMID:9520435
- mthl10: (third instar larval stage, RNA in situ) PMID:22711569
- mts: (wandering third instar larval stage, in situ reporter); (third instar larval stage, RNA in situ) PMID:1320961
- mu2: (larval stage, northern) PMID:10388821
- Mucin-D: (larval stage, immunohistochemistry) PMID:10633855
- Myb: (third instar larval stage, RNA in situ) PMID:8943042
- NAAT1: (third instar larval stage, RNA in situ) PMID:18718864
- nab: (third instar larval stage, immunohistochemistry) PMID:17428824
- NAT1: (wandering third instar larval stage, in situ reporter)
- neb: (larval stage, northern) PMID:9396743; (third instar larval stage, RNA in situ) PMID:9230081
- nero: (larval stage, immunohistochemistry) PMID:19546244
- neur: (larval stage, in situ reporter) PMID:1381943; (larval stage, in situ reporter); 2 more
- Nf1: (larval stage, immunohistochemistry) PMID:9115203; (larval stage, RNA in situ) PMID:9115203
- nito: (larval stage, immunohistochemistry) PMID:26324914
- nkd: (larval stage, northern) PMID:10693810
- Notum: (third instar larval stage, in situ reporter) PMID:12000788; (third instar larval stage, RNA in situ) PMID:12000788
- Nrg: (third instar larval stage, immunohistochemistry) PMID:1693086
- Nsf2: (larval stage, RNA in situ) PMID:7624376
- nsl1: (wandering third instar larval stage, in situ reporter)
- Nup154: (larval stage, northern) PMID:10511559
- Nup205: (first instar larval stage, in situ reporter) PMID:18245337; (second instar larval stage, in situ reporter) PMID:18245337
- Octbeta1R: (larval stage, in situ reporter) PMID:22553037
- Pebp1: (larval stage, western) PMID:19309003
- Pen: (third instar larval stage, northern) PMID:7790349
- Pgd: (third instar larval stage, in situ reporter) PMID:1765265
- PGRP-LF: (larval stage, immunohistochemistry) PMID:18474356
- pit: (larval stage, RNA in situ) PMID:9716523
- pk: (larval stage, RNA in situ) PMID:10485852
- Pngl: (wandering third instar larval stage, RNA in situ) PMID:20479940
- pnt: (wandering third instar larval stage, in situ reporter)
- poe: (wandering third instar larval stage, in situ reporter)
- polo: (larval stage, northern) PMID:1660828
- pon: (prepupal stage, immunohistochemistry) PMID:9790529
- Pp2A-29B: (third instar larval stage, RNA in situ) PMID:1320961
- Ppt1: (third instar larval stage, RNA in situ) PMID:21203506
- Prosalpha3: (second instar larval stage, in situ reporter) PMID:12421421; (third instar larval stage, in situ reporter) PMID:12421421
- Prx2: (third instar larval stage, RT-PCR) PMID:19720829
- Psa: (third instar larval stage, RNA in situ) PMID:11819115; (prepupal stage, RNA in situ) PMID:11819115
- Psc: (third instar larval stage, RNA in situ) PMID:7687213; (third instar larval stage, immunohistochemistry) PMID:7687213
- Ptp99A: (larval stage, northern) PMID:1662390
- puc: (third instar larval stage, in situ reporter) PMID:12324941
- put: (third instar larval stage, northern) PMID:8415726
- Rab2 (Rab2): (third instar larval stage, in situ reporter) PMID:29940804
- Rbfox1: (third instar larval stage, immunohistochemistry) PMID:20226779; (third instar larval stage, in situ reporter) PMID:20226779
- rdx: (wandering third instar larval stage, in situ reporter)
- RFeSP: (third instar larval stage, RNA in situ) PMID:20652954
- Rok: (third instar larval stage, RNA in situ) PMID:10570971
- Rop: (third instar larval stage, immunohistochemistry) PMID:7917291
- RpL40: (third instar larval stage, northern) PMID:1381584
- RpS21: (wandering third instar larval stage, in situ reporter)
- RpS27A: (third instar larval stage, northern) PMID:8068011
- rst: (third instar larval stage, RNA in situ) PMID:7503814
- rux: (larval stage, northern) PMID:8020091
- RYBP: (third instar larval stage, immunohistochemistry) PMID:16125914; (third instar larval stage, RNA in situ) PMID:16125914
- Saf-B (Scaffold attachment factor B): (third instar larval stage, RNA in situ) PMID:20422039
- salm: (wandering third instar larval stage, in situ reporter); (wandering third instar larval stage, in situ reporter) PMID:9584098
- salr: (larval stage, immunohistochemistry) PMID:24173589
- Sap130: (wandering third instar larval stage, in situ reporter)
- sas: (larval stage, transcript expression) PMID:1339334; (third instar larval stage, RNA in situ) PMID:1339334; 1 more
- Sb: (pupal stage, RNA in situ) PMID:7685111
- sca: (third instar larval stage, protein expression) PMID:2125959
- Sce: (larval stage, immunohistochemistry) PMID:15147763; (larval stage, western) PMID:15147763; 1 more
- scra: (wandering third instar larval stage, in situ reporter); (larval stage, immunohistochemistry) PMID:20451383
- scu: (third instar larval stage, northern) PMID:9585418
- Sdr: (third instar larval stage, RT-PCR) PMID:23307869
- sev: (third instar larval stage, northern) PMID:3138161
- sgl: (third instar larval stage, RNA in situ) PMID:9272947
- Shark: (third instar larval stage, northern) PMID:7892198
- shg (shotgun): (wandering third instar larval stage, in situ reporter)
- shi (shibire): (larval stage, transcript expression) PMID:1478960
- shn: (larval stage, RNA in situ) PMID:7774017; (wandering third instar larval stage, in situ reporter)
- Sik2: (third instar larval stage, RT-PCR) PMID:21127058
- sktl: (third instar larval stage, RNA in situ) PMID:9832529
- smid: (larval stage, in situ reporter) PMID:9524263
- Smox (Smad on X): (third instar larval stage, RNA in situ) PMID:9887103
- sno: (larval stage, immunohistochemistry) PMID:9171377
- Snr1: (larval stage, western) PMID:7579694
- Sod1: (adult stage, immunohistochemistry) PMID:15019982; (P-stage, immunohistochemistry) PMID:15019982; 1 more
- spi: (wandering third instar larval stage, in situ reporter)
- Sps1: (pupal stage, RNA in situ) PMID:10444382; (third instar larval stage, northern) PMID:9491069; 1 more
- sqz: (wandering third instar larval stage, in situ reporter)
- Srrm1 (Serine-arginine repetitive matrix 1): (third instar larval stage, immunohistochemistry) PMID:24907259
- Sry-beta: (third instar larval stage, in situ reporter) PMID:7700229
- Start1: (third instar larval stage, RT-PCR) PMID:14745013
- step: (third instar larval stage, immunohistochemistry) PMID:23549788
- stwl (stonewall): (third instar larval stage, immunohistochemistry) PMID:23341925
- sty: (wandering third instar larval stage, in situ reporter)
- su(f): (third instar larval stage, immunohistochemistry) PMID:11105753; (third instar larval stage, in situ reporter) PMID:11105753
- sud1: (third instar larval stage, RT-PCR) PMID:24550463
- swm: (third instar larval stage, RNA in situ) PMID:18245841
- tant: (third instar larval stage, RNA in situ) PMID:11397012
- tay: (larval stage, RNA in situ) PMID:24348264; (larval stage, immunohistochemistry) PMID:24348264
- Tcs5: (larval stage, immunohistochemistry) PMID:23444356
- Ten-m: (prepupal stage, RNA in situ) PMID:8070401; (larval stage, RNA in situ) PMID:8070401; 2 more
- tgy: (larval stage, RNA in situ) PMID:18985719
- tkv: (larval stage, RNA in situ) PMID:8044839
- tld: (third instar larval stage, RNA in situ) PMID:7813777
- Tlk: (larval stage, RNA in situ) PMID:14561777
- Tmem63: (third instar larval stage, in situ reporter) PMID:38388853
- tnc (tenectin): (third instar larval stage, immunohistochemistry) PMID:20152825
- tok: (third instar larval stage, northern) PMID:7813777; (third instar larval stage, northern) PMID:8536976
- Tollo: (larval stage, in situ reporter)
- Torsin: (third instar larval stage, immunohistochemistry) PMID:16967506
- Trl: (third instar larval stage, immunohistochemistry) PMID:28058687
- trr: (third instar larval stage, RNA in situ) PMID:10354481
- trx: (third instar larval stage, RNA in situ) PMID:7958911; (wandering third instar larval stage, in situ reporter); 1 more
- Trx2: (larval stage, western) PMID:11877442
- tsh: (wandering third instar larval stage, in situ reporter); (larval stage, in situ reporter) PMID:1852009
- ttk: (wandering third instar larval stage, in situ reporter) PMID:9584098
- tws (twins): (larval stage, western) PMID:8383623; (third instar larval stage, northern) PMID:8382567
- U2af38: (wandering third instar larval stage, in situ reporter)
- Ubx: (third instar larval stage, in situ reporter) PMID:1680046; (larval stage, in situ reporter) PMID:1979031
- uif: (larval stage, immunohistochemistry) PMID:19818339
- upd1: (third instar larval stage, in situ reporter) PMID:7892602
- uri: (larval stage, RNA in situ) PMID:18412953
- ush: (wandering third instar larval stage, northern) PMID:9367989
- vito: (third instar larval stage, RNA in situ) PMID:21177347
- vn: (wandering third instar larval stage, in situ reporter)
- vri: (third instar larval stage, RNA in situ) PMID:9258679; (third instar larval stage, in situ reporter) PMID:9258679
- vvl (ventral veins lacking): (larval stage, immunohistochemistry) PMID:20457811
- wit: (third instar larval stage, immunohistochemistry) PMID:11856529
- yemG3b: (pupal stage, RNA in situ) PMID:1699639; (prepupal stage, RNA in situ) PMID:1699639; 1 more
- yemG3c: (prepupal stage, RNA in situ) PMID:1699639; (larval stage, RNA in situ) PMID:1699639; 1 more
- yemG4: (prepupal stage, RNA in situ) PMID:1699639; (larval stage, RNA in situ) PMID:1699639; 1 more
- yemG9.5: (pupal stage, RNA in situ) PMID:1699639; (third instar larval stage, RNA in situ) PMID:1699639
- ytr: (larval stage, RNA in situ) PMID:15302597
- z: (wandering third instar larval stage, northern) PMID:2853686; (third instar larval stage L2, northern) PMID:2853686; 3 more
- zip: (wandering third instar larval stage, in situ reporter)

Structure: imaginal disc
A sac shaped epithelial structure in the larva that gives rise to part of the adult integumentary system. One side of the sac consists of peripodial epithelium, the other of columnar epithelium. A single anterior-posterior compartment boundary bisects both peripodial membrane and columnar epithelium. Cells do not cross this boundary during growth and development of the disc.
Identifier: FBbt:00001761
Parent terms: is a larval imaginal tissue; is a multi-tissue structure; is a ventral ectoderm derivative
Child terms with annotated genes: peripodial epithelium (24); labial disc (12); clypeo-labral disc (4); eye-antennal disc (591); antennal disc (133); eye disc (462); dorsal thoracic disc (666); leg disc (294); genital disc (60); disc epithelium proper (9); imaginal disc anterior compartment (12); imaginal disc posterior compartment (11); anterior-posterior compartment boundary of imaginal disc (29); dorsal-ventral compartment boundary of imaginal disc (33); imaginal disc dorsal compartment (13); imaginal disc ventral compartment (4)
